Activation of the TFAP2 (AP-2) family of transcription factors
Homo sapiens, miEAA, miRPathDB Reactome mature

microRNAs (13):
hsa-miR-182-5p, hsa-miR-200b-3p, hsa-miR-200c-3p, hsa-miR-214-3p, hsa-miR-30a-3p, hsa-miR-3143, hsa-miR-429, hsa-miR-548at-3p, hsa-miR-548ay-3p, hsa-miR-6795-5p, hsa-miR-6882-5p, hsa-miR-6887-5p, hsa-miR-885-3p
